Transcription factor: ZNF519 (zinc finger protein 519)
Species: Homo sapiens
Database: ChEA3 tissue library, liver
Content: genes co-expressed with the factor in samples of this tissue

Co-expressed genes (300):
AL023806.1, RP11-9J18.1, GADL1, UNC80, CTD-2554C21.2, TMEM182, CSPG4P12, IGFL4, RP5-1063M23.3, STK33, EFCAB3, ZC3H11D, CAPS2, OLA1P3, HELB, DYNAP, WTIP, PUS7L, CYB5R5, DDHD1, FGF13, SMAD2, INTU, ZSCAN30, AC008072.1,
CCDC122, POU5F2, LDHAL6CP, LRRC74B, APOL4, TBC1D32, USP49, ZNF493, XRCC2, ZNF891, HTN1, GLB1L3, ZNF736, RP11-153M7.3, CFAP92, ZNF562, CCDC30, AGO3, RPS6KA5, LCLAT1, RP11-1023L17.1, SHC4, RP11-10O17.1, SHPRH, TIGD1,
NOPCHAP1, ARID2, NPAP1, PCDHA4, FAM227A, ADAM32, TMEM236, CHMP1B2P, ZNF37BP, REV3L, ACOT11, LINC02898, RP11-226E21.4, ZNF471, FAM228B, MGAT4C, ZNF670-ZNF695, SHISA9, MTRFR, KPNA5, FRK, KMT2C, RP11-453N18.1, KCNV1, CFAP69,
PIK3C3, RP11-484L7.2, ZNF460, SLC14A2, RP11-307A17.2, ZNF708, CCDC169, RP11-646I6.3, CLASP2, ZNF43, ZNF445, HNRNPA1P68, SLC9A4, CCDC171, RP11-849H4.2, SPEF2, GPATCH2L, RPAP2, CYB5R4, TMEM67, ATP9B, RP11-169L17.3, HLA-L, MCF2L2, MMS22L,
CCDC144BP, PRDM5, MIPOL1, BIRC6, ZNF141, ANKRD36, LCOR, ZNF793, TOGARAM2, RP11-308D16.2, EPB41L4A, PEAK1, ADAMTSL3, EPPIN, KIAA1328, ATXN3, KIAA0825, ZNF829, POTEC, VPS13B, TAF1, ZNF382, MBD5, SFT2D2, GUSBP1,
PHC3, TET2, NOS1, RP11-551L14.4, TTC34, SMG1P5, RGMA, FSIP2, ERVW-1, EFHC1, ZNF480, ZNF774, ZNF571, DELEC1, XKR4, ORC4, FAM241A, KIAA2012, KMT2A, KIR3DX1, RP11-402K9.1, RP11-252A24.2, ZNF383, REDIC1, ZNF8,
ARID1B, DNAH14, RP11-749H20.3, ASTN2, ZNF280D, PSMD10P1, ZNF37A, MED13L, SMG1P4, SCG3, ZNF621, LRCH3, ODF2L, MYCBP2, OMG, TBC1D8B, LRRTM2, DNM1P51, SPATA31G1, RBM28, FER, CTD-2026D20.3, POLR1HASP, C2orf81, HNRNPA1P54,
MDM4, TMC2, MCM9, USP8, CCDC125, ADCY2, ZNF431, PPP5D1P, EPS15P1, DPY19L2P2, AP002962.1, CROCCP3, ANKRD36C, RAD51D, BRWD1, ZNF264, SZT2, CLN5, TNRC6B, ATAD2B, TPH2, BCLAF3, LRRC37A3, HTN3, NANOG,
C12orf60, CATSPER2, AFG2A, RP11-455G16.1, LHFPL5, SULT1C5P, LCORL, ZC3H6, CTD-2311M21.2, LRP2BP, NSD3, KAT6B, ALMS1, PRDM2, CHST6, BMS1P1, TAOK1, GK5, TSPAN10, OPRM1, ZNF407, ZNF766, C2orf92, C8orf34, SPINK9,
ZNF675, RP5-1000K24.2, ZNF154, TEX35, LINC01347, TTN, RP11-124L9.2, CCDC144A, SUCLG2P4, ANKRD20A3P, RP11-47I22.4, KCNJ6, SETD2, GSG1, KRT18P31, ZNF506, ERVFRD-1, KNOP1P2, YLPM1, NBPF9, AC156455.2, BCAS4, CYP46A1, NBEA, ZNF850,
LRBA, REXO1L1P, FRYL, MAGI2, BPTF, VPS13C, OR7D2, RP11-203I2.2, SMG1, ZNF529, ZNF200, TAS2R30, GALR1, NIPBL, ZNF19, RBM12B, LINC00680, CREB1, NF1, UHRF2P1, SETMAR, EFCAB5, LRRC37B, RP11-74M13.4, NUTM2B,
HTRA4, MTO1, RP11-386I23.1, ST8SIA5, ZNF555, INO80D, HERC1, ZNF101, KIF27, USP37, RP3-449O17.1, RP1-76C18.1, SRGAP3, RP11-526A4.1, ZNF91, NIBAN3, KAT6A, GSTO2, TTC21B, ZNF490, ZNF808, SAG, RICTOR, CYP4F8, INSL6
